GO term: mesonephric tubule formation
Species: Homo sapiens
Database: Gene Ontology annotations
Description: The developmental process pertaining to the initial formation of a mesonephric tubule from unspecified parts. A mesonephric tubule is an epithelial tube that is part of the mesonephros.
Identifier: GO:0072172
Parent terms: is a nephron tubule formation; part of mesonephric tubule morphogenesis
Child terms with annotated genes: ureteric bud formation (4); specification of mesonephric tubule identity (1)
Aspect: biological process
Evidence codes: IEA electronic annotation; ISS sequence or structural similarity

Genes annotated directly (1):
- SIX1 (SIX homeobox 1): involved in, ISS; IEA

Further genes annotated to more specific terms (5):
GATA3, NOG, OSR1, GDNF, GREM1
